Relations of Homo sapiens OSER1 in curated interaction databases, through Pathway Commons

OSER1 interacts with AGRN (BioGRID) [PMID 29872149]; GSTK1 (BioGRID) [PMID 33961781]; HMGN2 (IntAct/BioGRID) [PMID 30021884]; HNF4A (BIND) [PMID 14988562]; LACC1 (IntAct/BioGRID) [PMID 26186194, 28514442, 33961781]; NCR1 (BioGRID) [PMID 33961781]; POTEI (BioGRID) [PMID 33961781]; PSMB3 (IntAct/BioGRID) [PMID 28514442, 33961781]; PSMB9 (IntAct/BioGRID) [PMID 26186194, 28514442, 33961781]; RIGI (BioGRID) [PMID 32513696]; TRMT13 (IntAct/BioGRID) [PMID 28514442, 33961781]; TSR3 (IntAct/BioGRID) [PMID 28514442, 33961781]; XPO1 (BioGRID) [PMID 26673895].